leukocoria
Homo sapiens, Rat Genome Database disease ontology annotations

Identifier: DOID:11772
Synonyms: leucocoria
Parent terms: is a eye degenerative disease
Evidence codes: IAGP association of genotype and phenotype

Genes annotated directly (3):
- RB1 (RB transcriptional corepressor 1): IAGP from ClinVar PMID:25741868
- ITPR1 (inositol 1,4,5-trisphosphate receptor type 1): IAGP from ClinVar PMID:12824425
- TBCK (TBC1 domain containing kinase): IAGP from ClinVar PMID:25741868
